# vesicle-mediated transport in synapse

Organism: Homo sapiens
Source: miEAA, miRPathDB GO Biological process mature

microRNAs (2):
hsa-miR-4260, hsa-miR-744-5p
